Organism: Homo sapiens
Source: miEAA, miRWalk GO mature

microRNAs (27):
hsa-miR-424-5p, hsa-miR-24-3p, hsa-miR-19b-3p, hsa-miR-92a-3p, hsa-miR-124-3p, hsa-miR-18a-5p, hsa-miR-375-3p, hsa-miR-26b-5p, hsa-miR-155-5p, hsa-miR-153-3p, hsa-miR-130b-3p, hsa-miR-183-5p, hsa-let-7b-5p, hsa-miR-663a, hsa-miR-1226-3p, hsa-miR-30a-5p, hsa-miR-186-5p, hsa-miR-421, hsa-miR-7-5p, hsa-miR-193b-3p, hsa-miR-98-5p, hsa-miR-16-5p, hsa-miR-22-3p, hsa-miR-32-5p, hsa-miR-484,
hsa-miR-31-5p, hsa-miR-590-3p

microRNA set: GO0030544 hsp70 protein binding
